Organism: Mus musculus
Source: miEAA, GO Annotations indirect mature

microRNAs (44):
mmu-miR-665-3p, mmu-miR-216a-5p, mmu-miR-369-3p, mmu-miR-181a-5p, mmu-miR-5101, mmu-miR-3572-3p, mmu-miR-17-5p, mmu-miR-466i-3p, mmu-miR-503-5p, mmu-miR-136-5p, mmu-miR-329-3p, mmu-miR-155-5p, mmu-miR-421-3p, mmu-miR-335-3p, mmu-miR-290a-5p, mmu-let-7b-5p, mmu-miR-692, mmu-miR-128-3p, mmu-miR-125b-1-3p, mmu-miR-346-5p, mmu-miR-214-3p, mmu-miR-23a-3p, mmu-miR-712-5p, mmu-miR-26a-5p, mmu-miR-410-3p,
mmu-miR-33-5p, mmu-miR-344d-3p, mmu-miR-684, mmu-miR-30e-5p, mmu-miR-195a-5p, mmu-miR-30a-5p, mmu-miR-30c-5p, mmu-miR-292a-5p, mmu-miR-433-3p, mmu-miR-24-3p, mmu-miR-344e-3p, mmu-miR-758-3p, mmu-miR-15a-5p, mmu-miR-615-5p, mmu-miR-374b-5p, mmu-miR-129-5p, mmu-miR-362-3p, mmu-miR-3088-3p, mmu-miR-182-5p

microRNA set: cellular response to estradiol stimulus (GO:0071392)
